# phosphatidylcholine lysophospholipase A1 activity

Organism: Escherichia coli K-12
Source: Gene Ontology annotations
Aspect: molecular function
Evidence codes: IBA biological aspect of ancestor; IDA direct assay; IEA electronic annotation

Catalysis of the reaction: a 1-acyl-sn-glycero-3-phosphocholine + H2O = a fatty acid + H+ + sn-glycerol 3-phosphocholine.

Genes annotated directly (4):
- pldA (outer membrane phospholipase A): enables, IDA PMID:2653433
- pldB (lysophospholipase L2): enables, IDA PMID:3908447; IEA; IBA
- rssA (putative patatin-like phospholipase RssA): enables, IEA
- tesA (multifunctional acyl-CoA thioesterase I and protease I and lysophospholipase L1): enables, IDA PMID:1864840; IEA; IBA

Identifier: GO:0004622
Synonyms: phosphatidylcholine lysophospholipase A1-type activity
Parent terms: is a lysophospholipase A1 activity
